# lymphatic system disease

Organism: Homo sapiens
Source: Rat Genome Database disease ontology annotations
Further genes annotated only to more specific terms: 5723
Evidence codes: ISS sequence or structural similarity

An immune system disease that is located in the lymphatic system.

Genes annotated directly (1):
- LGMN (legumain): ISS from MouseDO

Identifier: DOID:75
Synonyms: disease of lympoid system; disorder of lymphatic system; disorder of lymph node and lymphatics; disorder of lymphoid system; lymphangiopathy; lymphatic disease
Parent terms: is a immune system disease; is a Hemic and Lymphatic Diseases
Child terms with annotated genes: lymphatic system cancer (5434); Hennekam syndrome (3); lymphoproliferative syndrome (1909); filariasis (7); splenic disease (104); histiocytosis (39); lymphedema (44); thymus gland disease (4249); Lymphatic Metastasis (163); Lymphatic Abnormalities (40); Lymphangiectasis (5); CLAPO Syndrome (1); lymph node disease (62)
